autosomal recessive nonsyndromic deafness 125
Mus musculus, Alliance of Genome Resources disease annotations

An autosomal recessive nonsyndromic deafness characterized by congenital nonsyndromic sensorineural hearing loss hat has material basis in homozygous mutation in the GAS2 gene on chromosome 11p14.

Identifier: DOID:0061124
Synonyms: autosomal recessive deafness 125; DFNB125; HEARING LOSS, AUTOSOMAL RECESSIVE 125
Parent terms: is a autosomal recessive nonsyndromic deafness
Evidence codes: IEA electronic annotation

Associated genes (1):
- Gas2 (growth arrest specific 2): implicated via orthology, IEA based on GAS2 (Hsa)
